PCDHA4
Homo sapiens, Harmonizome dataset Pathway Commons Protein-Protein Interactions

protocadherin alpha 4. This gene is a member of the protocadherin alpha gene cluster, one of three related gene clusters tandemly linked on chromosome five that demonstrate an unusual genomic organization similar to that of B-cell and T-cell receptor gene clusters. The alpha gene cluster is composed of 15 cadherin superfamily genes related to the mouse CNR genes and consists of 13 highly similar and 2 more distantly related coding sequences. The tandem array of 15 N-terminal exons, or variable exons, are followed by downstream C-terminal exons, or constant exons, which are shared by all genes in the cluster. The large, uninterrupted N-terminal exons each encode six cadherin ectodomains while the C-terminal exons encode the cytoplasmic domain. These neural cadherin-like cell adhesion proteins are integral plasma membrane proteins that most likely play a critical role in the establishment and function of specific cell-cell connections in the brain. Alternative splicing has been observed and additional variants have been suggested but their full-length nature has yet to be determined. [provided by RefSeq, Jul 2008] (NCBI Entrez Gene Database, 56144)

Link: http://www.ncbi.nlm.nih.gov/gene/56144
Set type: interacting protein
Association: protein-protein associations from low-throughput or high-throughput protein-protein interaction data
Measurement: association by data aggregation

Genes (28):
- ERBB2 (erb-b2 receptor tyrosine kinase 2)
- IGSF21 (immunoglobin superfamily member 21)
- SETDB1 (SET domain bifurcated histone lysine methyltransferase 1)
- TP53 (tumor protein p53)
- EGFR (epidermal growth factor receptor)
- ERBB3 (erb-b2 receptor tyrosine kinase 3)
- FYN (FYN proto-oncogene, Src family tyrosine kinase)
- ERBB4 (erb-b2 receptor tyrosine kinase 4)
- LRIF1 (ligand dependent nuclear receptor interacting factor 1)
- APLP1 (amyloid beta precursor like protein 1)
- CSNK2B (casein kinase 2 beta)
- ERG28 (ergosterol biosynthesis 28 homolog)
- CTNND1 (catenin delta 1)
- CCDC90B (coiled-coil domain containing 90B)
- PTPN1 (protein tyrosine phosphatase non-receptor type 1)
- FER (FER tyrosine kinase)
- CSNK2A1 (casein kinase 2 alpha 1)
- TLE1 (TLE family member 1, transcriptional corepressor)
- RELN (reelin)
- CSNK2A2 (casein kinase 2 alpha 2)
- RBM48 (RNA binding motif protein 48)
- UNC119 (unc-119 lipid binding chaperone)
- CTNND2 (catenin delta 2)
- GAPDH (glyceraldehyde-3-phosphate dehydrogenase)
- SRC (SRC proto-oncogene, non-receptor tyrosine kinase)
- EEF1A1 (eukaryotic translation elongation factor 1 alpha 1)
- RIF1 (replication timing regulatory factor 1)
- GDF9 (growth differentiation factor 9)
